GO term: dihydropteroate synthase activity
Species: Escherichia coli K-12
Database: Gene Ontology annotations
Description: Catalysis of the reaction: 2-amino-4-hydroxy-6-hydroxymethyl-7,8-dihydropteridine diphosphate + 4-aminobenzoate = diphosphate + dihydropteroate.
Identifier: GO:0004156
Parent terms: is a transferase activity, transferring alkyl or aryl (other than methyl) groups
Aspect: molecular function
Evidence codes: EXP inferred from experiment; IBA biological aspect of ancestor; IDA direct assay; IEA electronic annotation

Genes annotated directly (1):
- folP (dihydropteroate synthase): enables, IDA PMID:1522070; IDA PMID:1657875; EXP PMID:37419898; EXP PMID:4304228; 2 more
